positive regulation of behavior
Rattus norvegicus, Gene Ontology annotations

Any process that activates or increases the frequency, rate or extent of behavior, the internally coordinated responses (actions or inactions) of whole living organisms (individuals or groups) to internal or external stimuli.

Identifier: GO:0048520
Synonyms: up regulation of behavior; up-regulation of behavior; upregulation of behavior
Parent terms: is a regulation of behavior; is a positive regulation of multicellular organismal process
Regulates: positively regulates behavior
Child terms with annotated genes: positive regulation of circadian sleep/wake cycle, wakefulness (5); positive regulation of circadian sleep/wake cycle, sleep (17); positive regulation of locomotion involved in locomotory behavior (3); positive regulation of male mating behavior (2); positive regulation of feeding behavior (12); positive regulation of behavioral fear response (11)
Aspect: biological process
Evidence codes: ISO sequence orthology

Genes annotated directly (2):
- Nr2c2 (nuclear receptor subfamily 2, group C, member 2): involved in, ISO
- Stra6 (signaling receptor and transporter of retinol STRA6): involved in, ISO

Further genes annotated to more specific terms (47):
Cck Nps Adora2a Cfap20 Mtor Crh Grpr Sgip1 Hdac4 Mef2c Npy Nr4a3 Opn3 Drd1 Ptger3 Mtnr1b Nlgn1 Ghsr Ghrhr Penk Ptgdrl1 Pmch Gad1 Mc1r Ghrh
Ptger2 Oprk1 Casp1 Npy2r Npas2 Cckbr Ptger1 Drd2 Vps35 Ucn Uts2r Grp Hdac2 Ptger4 Opn4 Uts2 Ghrl Agrp Gja1 Alb Ptgdr Gria1
